Skin - Sun Exposed (Lower Leg) Male 50-59
Homo sapiens, Enrichr library GTEx Tissues V8 2023

Set type: genes expressed above or below average in a tissue or tissue sample
Resource: https://gtexportal.org/home/

Up-regulated or higher (100):
- AADACL2 (arylacetamide deacetylase like 2)
- ABCA12 (ATP binding cassette subfamily A member 12)
- ACER1 (alkaline ceramidase 1)
- ADGRF2P (adhesion G protein-coupled receptor F2, pseudogene)
- ADGRF4 (adhesion G protein-coupled receptor F4)
- ALOX12B (arachidonate 12-lipoxygenase, 12R type)
- ALOXE3 (arachidonate epidermal lipoxygenase 3)
- ANKRD35 (ankyrin repeat domain 35)
- BPIFC (BPI fold containing family C)
- C2CD4D (C2 calcium dependent domain containing 4D)
- C3orf52 (chromosome 3 open reading frame 52)
- CA6 (carbonic anhydrase 6)
- CALML5 (calmodulin like 5)
- CARD14 (caspase recruitment domain family member 14)
- CASP14 (caspase 14)
- CASZ1 (castor zinc finger 1)
- CD207 (CD207 molecule)
- CDHR1 (cadherin related family member 1)
- CDSN (corneodesmosin)
- CLEC2A (C-type lectin domain family 2 member A)
- CTNNBIP1 (catenin beta interacting protein 1)
- CYP4F22 (cytochrome P450 family 4 subfamily F member 22)
- DEGS1 (delta 4-desaturase, sphingolipid 1)
- DLX3 (distal-less homeobox 3)
- DLX5 (distal-less homeobox 5)
- DMKN (dermokine)
- DSC1 (desmocollin 1)
- DSC3 (desmocollin 3)
- DSG1 (desmoglein 1)
- DSP (desmoplakin)
- EFNA3 (ephrin A3)
- EPHB3 (EPH receptor B3)
- EXPH5 (exophilin 5)
- FLG (filaggrin)
- FLG2 (filaggrin 2)
- FOXN1 (forkhead box N1)
- GJB4 (gap junction protein beta 4)
- GSDMA (gasdermin A)
- HELT (helt bHLH transcription factor)
- HS3ST6 (heparan sulfate-glucosamine 3-sulfotransferase 6)
- IDE (insulin degrading enzyme)
- IFFO2 (intermediate filament family orphan 2)
- IGFL2 (IGF like family member 2)
- IGFL3 (IGF like family member 3)
- IL36B (interleukin 36 beta)
- IL36RN (interleukin 36 receptor antagonist)
- IL37 (interleukin 37)
- KCNK7 (potassium two pore domain channel subfamily K member 7)
- KLC3 (kinesin light chain 3)
- KLK5 (kallikrein related peptidase 5)
- KLK7 (kallikrein related peptidase 7)
- KLRF2 (killer cell lectin like receptor F2)
- KPLCE (KPRP N-terminal and LCE C-terminal like protein)
- KPRP (keratinocyte proline rich protein)
- KRT1 (keratin 1)
- KRT10 (keratin 10)
- KRT2 (keratin 2)
- KRT80 (keratin 80)
- LCE1A (late cornified envelope 1A)
- LCE2A (late cornified envelope 2A)
- LCE2B (late cornified envelope 2B)
- LCE4A (late cornified envelope 4A)
- LCE5A (late cornified envelope 5A)
- LCE6A (late cornified envelope 6A)
- LGALSL (galectin like)
- LIPM (lipase family member M)
- LY6G6C (lymphocyte antigen 6 family member G6C)
- LYPD5 (LY6/PLAUR domain containing 5)
- NIPAL4 (NIPA like domain containing 4)
- NLRP10 (NLR family pyrin domain containing 10)
- PARD6G (par-6 family cell polarity regulator gamma)
- PERP (p53 apoptosis effector related to PMP22)
- PKP1 (plakophilin 1)
- PLA2G2F (phospholipase A2 group IIF)
- PLA2G4E (phospholipase A2 group IVE)
- PLA2G4F (phospholipase A2 group IVF)
- PNPLA1 (patatin like domain 1, omega-hydroxyceramide transacylase)
- POF1B (POF1B actin binding protein)
- POU2F3 (POU class 2 homeobox 3)
- PSAPL1 (prosaposin like 1)
- RDH12 (retinol dehydrogenase 12)
- SACK1B (scaffolding CK1 anchoring protein B)
- SACK1C (scaffolding CK1 anchoring protein C)
- SAPCD1 (suppressor APC domain containing 1)
- SBSN (suprabasin)
- SDR42E1 (short chain dehydrogenase/reductase family 42E, member 1)
- SDR9C7 (short chain dehydrogenase/reductase family 9C member 7)
- SERPINA12 (serpin family A member 12)
- SERPINB7 (serpin family B member 7)
- SLC39A2 (solute carrier family 39 member 2)
- TFAP2A (transcription factor AP-2 alpha)
- TGM5 (transglutaminase 5)
- THEM5 (thioesterase superfamily member 5)
- TINCR (TINCR ubiquitin domain containing)
- TMEM45A (transmembrane protein 45A)
- TMPRSS13 (transmembrane serine protease 13)
- TUFT1 (tuftelin 1)
- UNC93A (unc-93 homolog A)
- XKRX (XK related X-linked)
- ZNF750 (zinc finger protein 750)
